GO term: DNA recombinase assembly
Species: Drosophila melanogaster
Database: Gene Ontology annotations
Description: The aggregation, arrangement and bonding together of strand exchange proteins (recombinases) into higher order oligomers on single-stranded DNA.
Identifier: GO:0000730
Synonyms: Rad51 nucleoprotein filament formation
Parent terms: is a protein-DNA complex assembly; is a DNA repair complex assembly; part of double-strand break repair via synthesis-dependent strand annealing
Child terms with annotated genes: meiotic DNA recombinase assembly (1)
Aspect: biological process
Evidence codes: IBA biological aspect of ancestor

Genes annotated directly (2):
- spn-A (spindle A): involved in, IBA
- spn-D (spindle D): involved in, IBA

Further genes annotated to more specific terms (1):
- mei-W68 (meiotic W68)
